negative regulation of protein polyubiquitination
Bos taurus, Gene Ontology annotations

Any process that stops, prevents or reduces the frequency, rate or extent of protein polyubiquitination.

Identifier: GO:1902915
Synonyms: down regulation of protein polyubiquitination; down regulation of protein polyubiquitinylation; down regulation of protein polyubiquitylation; down-regulation of protein polyubiquitination; down-regulation of protein polyubiquitinylation; down-regulation of protein polyubiquitylation
Parent terms: is a negative regulation of protein ubiquitination; is a regulation of protein polyubiquitination
Regulates: negatively regulates protein polyubiquitination
Child terms with annotated genes: negative regulation of protein K48-linked ubiquitination (1); negative regulation of protein K63-linked ubiquitination (3)
Aspect: biological process
Evidence codes: IEA electronic annotation

Genes annotated directly (1):
- TTC36 (tetratricopeptide repeat domain 36): involved in, IEA

Further genes annotated to more specific terms (4):
PARP10, GPS2, CEP63, PPIA
